# Leber hereditary optic neuropathy

Organism: Xenopus tropicalis
Source: Alliance of Genome Resources disease annotations
Evidence codes: IEA electronic annotation

A maternally linked genetic disorder that presents in mid-life as acute or subacute central vision loss leading to central scotoma and blindness. The disease has been associated with missense mutations in the mtDNA, in genes for Complex I, III, and IV polypeptides, that can act autonomously or in association with each other to cause the disease. (from Online Mendelian Inheritance in Man, http://www.ncbi.nlm.nih.gov/Omim/, MIM#535000 (April 17, 2001))

Associated genes (8):
- sod2 (superoxide dismutase 2): implicated via orthology, IEA based on SOD2 (Hsa)
- rpgrip1 (RPGR interacting protein 1): implicated via orthology, IEA based on RPGRIP1 (Hsa)
- LOC105946059 (epoxide hydrolase 1): implicated via orthology, IEA based on EPHX1 (Hsa)
- ephx1 (epoxide hydrolase 1, microsomal (xenobiotic)): implicated via orthology, IEA based on EPHX1 (Hsa)
- prickle3 (prickle homolog 3): implicated via orthology, IEA based on PRICKLE3 (Hsa)
- tp53 (tumor protein p53): implicated via orthology, IEA based on TP53 (Hsa)
- apoa4 (apolipoprotein A4): marker via orthology, IEA based on APOA4 (Hsa)
- parl (presenilin associated, rhomboid-like): implicated via orthology, IEA based on PARL (Hsa)

Further genes annotated to more specific terms (2):
- XB5816429 (provisional ortholog of mitochondrial trans-2-enoyl-CoA reductase)
- mecr (mitochondrial trans-2-enoyl-CoA reductase)

Identifier: DOID:705
Synonyms: hereditary optic neuroretinopathy; Leber's Hereditary Optic Atrophy; Leber's Hereditary Optic Neuropathy; Leber's optic atrophy; Leber's optic neuropathy; Leber hereditary optic atrophy
Parent terms: is a mitochondrial metabolism disease; is a Hereditary Optic Atrophies
Child terms with annotated genes: Leber plus disease (3)
